# Photodynamic therapy induced unfolded protein response

Organism: Homo sapiens
Source: Harmonizome dataset WikiPathways Pathways 2024
Set type: pathway
Association: protein-pathway associations from curated pathways
Measurement: association by literature curation

Genes (27):
BCL2L11, ASNS, XBP1, CALR, ERP27, ERN1, DNAJB9, HSP90B1, HSPA5, TRIB3, ATF6, SULT1E1, ATF3, EIF2A, EIF2AK3, DNAJC3, PDIA6, NFE2L2, PPP1R15A, NARS1, BBC3, ATF4, EDEM1, WARS1, DNAJB11,
UBE2E1, DDIT3

Link: https://www.wikipathways.org/pathways/WP3613.html
